NFYB (nuclear transcription factor Y subunit beta)
Homo sapiens, ChEA3, GTEx co-expression library

Content: the 300 genes whose expression follows the factor's most closely across GTEx samples

Co-expressed genes (300):
UBE2Q2, ZEB1, FAM20B, SGCB, SPART, FERMT2, PABPC5, MPDZ, KATNAL1, MSRB3, LRCH2, ZMYND11, DIP2C, AKT3, DIXDC1, CHURC1, RWDD1, EID1, BMI1, TWSG1, ENAH, CRYZL1, ADH5, REEP3, PCNP,
NSRP1, ZHX3, FAT4, JAM3, GPR21, PALLD, SEC23A, CLIC4, CALD1, TCEAL3, C5orf24, SMIM10, SELENOM, ZNF639, BMPR1A, RAB23, TMEM47, CRTAP, ZCCHC24, LMOD1, MXRA7, SORBS1, MAGI2-AS3, CC2D2A, NEK7,
PRKD1, SBDSP1, SYDE1, PARD3B, SBDS, CYP2U1, STXBP4, PARVA, ANGPT1, KIF5B, PPP1R14A, RASSF8, ARRDC1, ESD, POLR2M, SNX7, RAP1A, LYPLA2, ARMC1, MARK2, SH3BGRL, KANK2, STX2, GINM1, BAG2,
CZIB, RAD9A, PRUNE2, ADARB1, DACT3, SGCE, OSTM1, TRAM2-AS1, LPP, WWTR1, MYL9, TOR1AIP1, FGD5-AS1, BCL2L2, KLHL42, DNAJC8, TMTC1, DDR2, ITGA1, TNS1, RHEB, FBXL7, TM2D1, TSTD3P, EOGT,
RNF44, ITGB1, ENOX2, RSF1, ARMCX1, LAYN, PDZRN3, IRAG1, TYW3, OPN1SW, AIDA, DSTN, PLEKHA3, LIMK2, PRKG1, SSR4P1, KLHL5, ZNF276, RTL8B, CDC42BPA, KCTD18, RPS6KC1, PIGK, PTPN11, PKD2,
ZFR, SOBP, HECTD2, RNF180, DIPK1A, TGFB1I1, GTF2H5, TCEAL1, VCL, HDX, GGA3, PGAP2, TRAPPC14, ROCK1, SPEG, C11orf58, C1orf54, ZNF470, PCDHGA4, F11R, NBEAL2, ZNF568, DYNC1I2, METTL24, PPP1R12B,
BPNT2, DCTN6, MINDY3, PCDHB10, VAMP8, COL8A1, TAF9B, METTL5, MTMR2, KCNMA1, CAPN15, LCA5, UGGT2, KCNMB1, SESTD1, CACNA1C, CSPG4, AXL, SEC22C, ACTN1, KIF13A, CASP2, LIG1, PSD4, SAP30L,
EEF1AKMT1, EFEMP2, MAPK13, CAPZA2, HPF1, DCAF15, DSEL, MYOCD, RRAS, MIB1, TSEN54, CRTC3, SH3BP1, PFDN4, SLMAP, TCF12, TCEAL8, TRABD, MYH11, PROSER1, KCTD10, FTO, ZNF322, JCAD, ARHGEF17,
PRDM11, TRPC1, SH2D3A, RAB34, DPYSL3, ANGPTL1, TCEAL4, TLN1, DPY19L4, LTBP1, MKX, PDZRN4, AKIP1, NEGR1, TMEM106B, LARP7, TMEM14C, TPM2, ZNF354C, SOCS5, PRKD2, PPP1CB, SETD7, ZBTB47, MBNL2,
RBPMS, DENND2D, CSRP1, C3orf70, TXNRD1, ELMO3, PTBP2, ILK, DEF6, NLGN1, ATL3, SIRT7, DORIP1, PPP1R12A, PPP1CA, SYTL1, GNPDA2, AP1G2, RNF14, ZFHX3, ITGAV, SULF1, PLCL1, LIMS2, MPZL3,
FLNA, RCE1, POLR2K, EYA3, B4GALT3, ROR1, KLHL20, CCND2-AS1, CORO1C, ARHGAP27, PCDHGB7, PTK2, RASSF3, FGF2, PCDH7, MYLK, ACVR1, KLF12, PTBP3, RASSF7, SPOP, APH1A, RASL12, TOR2A, DIMT1,
GALNT3, DNAJC13, PKIG, TNFSF12, ARHGEF25, CCDC88C, PGM5, TAGLN, FBXO46, NCKAP1, EIF5A2, GPC4, CTF1, PTPRG, DCUN1D4, COPZ2, SCMH1, AFAP1, ARHGAP10, CAB39L, KLHL23, STON1, EMC2, RTL6, FAM13B
